L-methionine salvage
Rattus norvegicus, Gene Ontology annotations

Any process that generates L-methionine from derivatives of it, without de novo synthesis.

Identifier: GO:0071267
Parent terms: is a amino acid salvage; is a L-methionine biosynthetic process
Aspect: biological process
Evidence codes: IBA biological aspect of ancestor; IEA electronic annotation; ISO sequence orthology

Genes annotated directly (4):
- Bhmt (betaine-homocysteine S-methyltransferase): involved in, IBA; ISO
- Bhmt2 (betaine-homocysteine S-methyltransferase 2): involved in, IBA; ISO
- Mtr (5-methyltetrahydrofolate-homocysteine methyltransferase): involved in, IEA
- Nit2 (nitrilase family, member 2): involved in, ISO
